GO term: neural tube closure
Species: Macaca mulatta
Database: Gene Ontology annotations
Description: The last step in the formation of the neural tube, where the paired neural folds are brought together and fuse at the dorsal midline.
Identifier: GO:0001843
Parent terms: is a tube closure; part of primary neural tube formation
Child terms with annotated genes: initiation of neural tube closure (1); anterior neural tube closure (1)
Aspect: biological process
Evidence codes: IBA biological aspect of ancestor; IEA electronic annotation

Genes annotated directly (2):
- PRICKLE1 (prickle planar cell polarity protein 1): involved in, IBA; IEA
- VASP (vasodilator stimulated phosphoprotein): involved in, IBA

Genes annotated directly: involved in, IEA (15):
- A0A1D5QGH4
- BCL10 (BCL10 immune signaling adaptor)
- DEAF1 (DEAF1 transcription factor)
- FUZ (fuzzy planar cell polarity protein)
- GRHL3 (grainyhead like transcription factor 3)
- LRP2 (LDL receptor related protein 2)
- MTHFD1 (methylenetetrahydrofolate dehydrogenase, cyclohydrolase and formyltetrahydrofolate synthetase 1)
- MTHFD1L (methylenetetrahydrofolate dehydrogenase (NADP+ dependent) 1 like)
- PHACTR4 (phosphatase and actin regulator 4)
- PLXNB2 (plexin B2)
- RALA (RAS like proto-oncogene A)
- SEMA4C (semaphorin 4C)
- TGFB1 (transforming growth factor beta 1)
- TGFB2 (transforming growth factor beta 2)
- TRAF6 (TNF receptor associated factor 6)

Further genes annotated to more specific terms (2):
- FOLR1 (folate receptor alpha)
- KDM2B (lysine demethylase 2B)
